Organism: Homo sapiens
Source: Enrichr library DisGeNET
Set type: genes associated with a disease
Resource: https://www.disgenet.org

Genes (48):
ACAN, ANKRD55, ATN1, CD247, CD40LG, CD52, CD69, CDH11, COL2A1, COPA, CRYGD, CTSK, DMP1, ENPP1, GPI, HK1, HLA-DRB1, HP, HSPA14, HSPD1, ICAM1, IL1A, IL2RA, IL2RB, IL4,
IRF5, MBL2, MBL3P, MEFV, MMP1, MMP14, MMP3, NLRP1, NOD2, PRORP, PSMA6, PTPN2, PTPN22, RBM45, RPS19, SHOC2, STAT4, TNF, TRAF1, TYK2, VCAN, VTCN1, ZFP36

Gene set: Polyarthritis
